Organism: Homo sapiens
Source: Enrichr library Rummagene signatures
Set type: gene sets mined from supplementary tables of open-access papers
Resource: https://rummagene.com/

Labelled up (206):
ABCA1, ACVR1, ADAMTS2, ADAMTS3, ADAMTS5, ADAMTS6, ADAMTSL3, ADGRA3, AGT, AHR, AKR1C1, AKR1C2, AKR1C3, AKR1C4, ANGPT1, ANKH, ANXA4, ARHGAP29, ARHGEF15, ARRDC3, ATOH8, AXIN2, BCL2L11, BCL6, BMF,
BMP2, CABCOCO1, CACNA2D3, CAMK2A, CCDC126, CCN1, CCN2, CD14, CDK8, CHST8, CLCF1, CNTN1, CNTNAP4, CPM, CPNE6, CRY2, CRYAB, CRYM, CSRNP3, CTSF, CX3CR1, CYP4X1, CYRIA, DACH1, DDX3X,
DIPK2A, DIXDC1, DMD, DPT, DUSP4, DUSP5, EGR3, EIF4E3, ELL2, EMB, EMP1, ENOX1, ETV5, EXT1, FAM107A, FAP, FBN1, FGF18, FGL2, FN1, FRMPD4, FZD1, GAB2, GAB4, GADD45A,
GADD45B, GPM6B, HCK, HES1, HMGA1, HOXC13, ID4, IFFO2, IFIH1, IGFBP5, INPP4B, INSL3, ITGA6, ITIH5, KIFAP3, KLF13, KLF3, KLF9, KLHL14, LAMB3, LGI4, LMCD1, LMO2, LRRC37A, LRRC37A2,
LRRC37A3, LRRC37B, LRRC8C, LRRTM1, LTBP2, MAFB, MAN1A1, MANSC1, MECOM, MEGF10, MEMO1, MERTK, MICALL1, MOXD1, MTSS1, NAA15, NAV3, NEBL, NFATC2, NFKBIZ, NR1D1, NR4A2, NRP1, NTRK2, NUAK1,
NXNL2, OTUD1, PACSIN1, PALM2AKAP2, PDGFC, PDGFRB, PELI1, PGM5, PHACTR3, PHLDA1, PLA2G4C, PLA2G5, PLAAT5, PLCB4, PLEKHA5, PLEKHH2, PPP2R2B, PPP3R1, PRICKLE2, PRRX1, PSD2, PTPRD, PTPRG, PTPRM, PTPRZ1,
PTX3, RAB28, RASSF8, RBMS3, RBP1, RCAN2, RFTN1, RGL1, RGS2, RIMBP2, RNF128, RUNX1, SAMD4A, SAT1, SCARA5, SEMA3C, SEMA6D, SERPINE2, SERPINI1, SFRP1, SGCA, SGK1, SIM2, SLAIN1, SLC35F3,
SLC4A4, SMOC1, SOCS5, SP110, SPRED1, SPRED2, SPRY2, STAT1, STK32B, SUSD5, TAFA2, TBX5, TFPI2, TGFB2, TIMP2, TIMP3, TLE4, TLN1, TMEM201, TMEM47, TMSB4X, TNFRSF21, TOX, TSC22D1, VAT1L,
ZEB2, ZFP36L1, ZFP36L2, ZNF503, ZNF710, ZNFX1

Set: PMC6350985-pone.0211333.s006.xlsx-5 GBR-DEG Up-Gene Symbol
Study: PMC6350985
